# ZNF830 (zinc finger protein 830)

Organism: Homo sapiens
Source: TransmiR v3, ChIP-seq

Level 1: binding at a predicted promoter (13):
- hsa-mir-6767
- hsa-mir-301b
- hsa-mir-4638
- hsa-mir-12136
- hsa-mir-6724-1
- hsa-mir-6794
- hsa-mir-10395
- hsa-mir-10401
- hsa-mir-6819
- hsa-mir-130b
- hsa-mir-1180
- hsa-mir-3648-1
- hsa-mir-6872

Level 2: binding at a promoter supported by high-throughput data (18):
hsa-mir-1236, hsa-mir-1273d, hsa-mir-6515, hsa-mir-4721, hsa-mir-5090, hsa-mir-6766, hsa-mir-6874, hsa-mir-583, hsa-mir-612, hsa-mir-4467, hsa-mir-762, hsa-mir-6816, hsa-mir-5094, hsa-mir-8077, hsa-mir-5009, hsa-mir-4263, hsa-mir-3115, hsa-mir-6516
